# dilated heart right ventricle

Organism: Mus musculus
Source: Mouse Genome Informatics, Mammalian Phenotype annotations of single-gene genotypes

the luminal space of the lower right chamber of the heart is increased in volume or area, usually with an increase in contained fluid

Genes whose perturbation gives this phenotype (44):
- Igf2r (insulin-like growth factor 2 receptor): Igf2r<tm2Arge>/Igf2r<+> PMID:8806828; Igf2r<tm1Arge>/Igf2r<+> PMID:8806828; Igf2r<tm2Arge>/Igf2r<tm2Arge> PMID:8806828; 1 more
- Ssr1 (signal sequence receptor, alpha): Ssr1<Gt(ble-lacZl)16Brr>/Ssr1<Gt(ble-lacZl)16Brr> PMID:17015483
- Mospd3 (motile sperm domain containing 3): Mospd3<Gt(PT1-ATG)124Wrst>/Mospd3<Gt(PT1-ATG)124Wrst> PMID:15533722
- Hmox1 (heme oxygenase 1): Hmox1<tm1Mlee>/Hmox1<tm1Mlee> PMID:10207174
- Cav1 (caveolin 1, caveolae protein): Cav1<tm1Mls>/Cav1<tm1Mls> PMID:14690422; Cav1<tm1Krc>/Cav1<tm1Krc> PMID:12177436
- Ackr3 (atypical chemokine receptor 3): Ackr3<tm1.1Fma>/Ackr3<tm1.1Fma> PMID:17804806
- Myoz2 (myozenin 2): Myoz2<tm1Eno>/Myoz2<tm1Eno> PMID:15543153
- Sod2 (superoxide dismutase 2, mitochondrial): Sod2<tm1Cje>/Sod2<tm1Cje> PMID:11677043
- Atp2a2 (ATPase, Ca++ transporting, cardiac muscle, slow twitch 2): Atp2a2<tm1Fwuy>/Atp2a2<tm1Fwuy> PMID:11679415
- Adam19 (ADAM metallopeptidase domain 19): Adam19<Gt(Betageo)1Bbl>/Adam19<Gt(Betageo)1Bbl> PMID:14673146
- Hbegf (heparin-binding EGF-like growth factor): Hbegf<tm1.1Mek>/Hbegf<tm1.1Mek> PMID:12621152
- Crk (Crk proto-oncogene, adaptor protein): Crk<tm1.1Cur>/Crk<tm1.1Cur> PMID:16880535
- Tgfb2 (transforming growth factor, beta 2): Tgfb2<tm1Doe>/Tgfb2<tm1Doe> PMID:11390347
- Nkx2-5 (NK2 homeobox 5): Nkx2-5<tm2.1Mwc>/Nkx2-5<+> PMID:28352650; Nkx2-5<tm3.1Mwc>/Nkx2-5<+> PMID:28352650
- Baz1b (bromodomain adjacent to zinc finger domain, 1B): Baz1b<tm1Ska>/Baz1b<tm1Ska> PMID:19470456; Baz1b<tm1Ska>/Baz1b<+> PMID:19470456
- Pax3 (paired box 3): Pax3<Sp-2H>/Pax3<Sp-2H> PMID:9344762
- Fgf9 (fibroblast growth factor 9): Fgf9<tm1Dor>/Fgf9<tm1Dor> PMID:15621532
- Pikfyve (phosphoinositide kinase, FYVE type zinc finger containing): Pikfyve<Gt(AT0926)Wtsi>/Pikfyve<Gt(AT0926)Wtsi> PMID:23047693
- Zmpste24 (zinc metallopeptidase, STE24): Zmpste24<tm1Otin>/Zmpste24<tm1Otin> PMID:11923874
- Pdgfrb (platelet derived growth factor receptor, beta polypeptide): Pdgfrb<tm1Sor>/Pdgfrb<tm5Sor> PMID:11239463
- Hey2 (hairy/enhancer-of-split related with YRPW motif 2): Hey2<tm1Kkb>/Hey2<tm1Kkb> PMID:15297376
- Slco2a1 (solute carrier organic anion transporter family, member 2a1): Slco2a1<tm1Vsch>/Slco2a1<tm1Vsch> PMID:20083684; Slco2a1<tm1.2Vsch>/Slco2a1<tm1.2Vsch> PMID:20083684
- Adra2b (adrenergic receptor, alpha 2b): Adra2b<tm1Gsb>/Adra2b<tm1Gsb> PMID:20729197
- Rxra (retinoid X receptor alpha): Rxra<tm1Rev>/Rxra<tm1Rev> PMID:7926783
- Ngf (nerve growth factor): Ngf<tm1.1Blhe>/Ngf<+> PMID:23091165
- Pdgfb (platelet derived growth factor subunit B): Pdgfb<tm1Cbet>/Pdgfb<tm1Cbet> PMID:7958863
- Plce1 (phospholipase C, epsilon 1): Plce1<tm1Tkat>/Plce1<tm1Tkat> PMID:15743817
- Fbln5 (fibulin 5): Fbln5<tm1Krc>/Fbln5<tm1Krc> PMID:11805835
- Edn1 (endothelin 1): Edn1<tm1Utj>/Edn1<tm1Utj> PMID:7615798
- Pdlim3 (PDZ and LIM domain 3): Pdlim3<tm1Krc>/Pdlim3<tm1Krc> PMID:11329061
- Pnpla2 (patatin-like phospholipase domain containing 2): Pnpla2<tm1Rze>/Pnpla2<tm1Rze> PMID:16675698
- Ldb3 (LIM domain binding 3): Ldb3<tm1Chen>/Ldb3<tm1Chen> PMID:11696561
- Lmna (lamin A): Lmna<tm1Gbon>/Lmna<tm1Gbon> PMID:15548545
- Gaa (glucosidase, alpha, acid): Gaa<tm1Vdp>/Gaa<tm1Vdp> PMID:9384603
- Opa3 (optic atrophy 3): Opa3<m1Votr>/Opa3<m1Votr> PMID:18222992
- Fbn1 (fibrillin 1): Fbn1<Tsk>/Fbn1<+> PMID:176891
- Ppp1r13l (protein phosphatase 1, regulatory subunit 13 like): Ppp1r13l<wa3>/Ppp1r13l<wa3> PMID:15661756; Ppp1r13l<tm1.1Xlu>/Ppp1r13l<tm1.1Xlu> PMID:25691752
- Fkbp1a (FK506 binding protein 1a): Fkbp1a<tm1Zuk>/Fkbp1a<tm1Zuk> PMID:9461216
- Mef2a (myocyte enhancer factor 2A): Mef2a<tm1Eno>/Mef2a<tm1Eno> PMID:12379849
- Gab1 (growth factor receptor bound protein 2-associated protein 1): Gab1<tm1Thir>/Gab1<tm1Thir> PMID:10779359
- Des (desmin): Des<tm1Cap>/Des<tm1Cap> PMID:10591032
- Ntf3 (neurotrophin 3): Ntf3<tm1Par>/Ntf3<tm1Par> PMID:8841198
- Ntrk3 (neurotrophic tyrosine kinase, receptor, type 3): Ntrk3<tm1Par>/Ntrk3<tm1Par> PMID:9405689
- Npr1 (natriuretic peptide receptor 1): Npr1<tm1Mae>/Npr1<tm1Mae> PMID:9405681

Identifier: MP:0002754
Synonyms: cardiac right ventricle dilation; dilated cardiac right ventricle; heart right ventricle dilation; heart right ventricular dilation
Parent terms: is a abnormal heart right ventricle morphology; is a dilated heart ventricle
